Gene set: PMC6485060 F2
Species: Homo sapiens
Database: Enrichr library PFOCR Pathways 2023
Study: PMC6485060
Set type: genes read from a pathway figure of a published paper
Resource: https://pfocr.wikipathways.org/

Genes (10):
PTEN, ITCH, CBL, EGFR, E2F3, FGF2, APC, CDK6, CDK2, IGF1R
